Pyrogallol
Homo sapiens, Harmonizome dataset CTD Gene-Chemical Interactions

A benzenetriol carrying hydroxy groups at positions 1, 2 and 3. (Chemical Entities of Biological Interest Ontology, CHEBI_16164)

Link: http://ctdbase.org/detail.go?type=chem&acc=D011748
Set type: chemical
Association: gene-chemical associations by manual literature curation
Measurement: association by literature curation

Genes (12):
- APP (amyloid beta precursor protein)
- CASP3 (caspase 3)
- CASP8 (caspase 8)
- CAT (catalase)
- COMT (catechol-O-methyltransferase)
- CYCS (cytochrome c, somatic)
- CYP1A2 (cytochrome P450 family 1 subfamily A member 2)
- CYP2E1 (cytochrome P450 family 2 subfamily E member 1)
- EPO (erythropoietin)
- GSR (glutathione-disulfide reductase)
- SNCA (synuclein alpha)
- TP53 (tumor protein p53)
